childhood absence epilepsy
Homo sapiens, DISEASES (Jensen lab), knowledge channel; confidence from 1 to 5

A childhood electroclinical syndrome that is characterized by brief and frequent absence seizures in children with age of onset between four and ten years.

Identifier: DOID:1825
Synonyms: akinetic petit mal; atonic absence seizure; atypical absence epilepsy; childhood absence epilepsies; minor epilepsies; Minor Epilepsy
Parent terms: is a childhood electroclinical syndrome

Genes annotated directly: confidence 5, MedlinePlus (5):
- GABRA1 (gamma-aminobutyric acid type A receptor subunit alpha1)
- GABRG2 (gamma-aminobutyric acid type A receptor subunit gamma2)
- JRK (Jrk helix-turn-helix protein)
- GABRB3 (gamma-aminobutyric acid type A receptor subunit beta3)
- CACNA1H (calcium voltage-gated channel subunit alpha1 H)
